# GOBP_PHOSPHOLIPID_TRANSFER_TO_MEMBRANE

Organism: Mus musculus
Source: MSigDB 2026.2.Mm, GO biological process

phospholipid transfer to membrane

Members (8):
Abca4, Etnppl, Osbpl10, Osbpl11, Osbpl9, P2rx7, Vapa, Vapb

Exact source: GO:0006649
